Organism: Mus musculus
Source: Mouse Genome Informatics, Mammalian Phenotype annotations of single-gene genotypes

Genes whose perturbation gives this phenotype (8):
- Lrp5 (low density lipoprotein receptor-related protein 5): Lrp5<tm1Grw>/Lrp5<tm1Grw> PMID:24225945
- Ppard (peroxisome proliferator activator receptor delta): Ppard<tm1Dsvg>/Ppard<tm1Dsvg> PMID:25279796
- Slc24a3 (solute carrier family 24 (sodium/potassium/calcium exchanger), member 3): Slc24a3<em#Ebje>/Slc24a3<em#Ebje> PMID:28602864
- Pls3 (plastin 3 (T-isoform)): Pls3<tm1d(EUCOMM)Wtsi>/Y PMID:30204862
- Snx10 (sorting nexin 10): Snx10<tm1a(EUCOMM)Raba>/Snx10<tm1a(EUCOMM)Raba> PMID:25811986
- Runx3 (runt related transcription factor 3): Runx3<tm1Yg>/Runx3<tm1Yg> PMID:25605327
- Fgfr3 (fibroblast growth factor receptor 3): Fgfr3<tm3.1Llm>/Fgfr3<+> PMID:37345656
- Stim1 (stromal interaction molecule 1): Stim1<tm3Ics>/Stim1<+> PMID:30576443

Further genes annotated to more specific terms (2):
Col1a1 Ppib

Phenotype: decreased bone stiffness
decrease in material stiffness (N/mm) during elastic deformation
Identifier: MP:0013639
Parent terms: is a abnormal bone stiffness
Child terms with annotated genes: decreased femur stiffness (2); decreased vertebra stiffness (1)
